GO term: carbohydrate:proton symporter activity
Species: Saccharomyces cerevisiae S288C
Database: Gene Ontology annotations
Description: Enables the transfer of a solute or solutes from one side of a membrane to the other according to the reaction: carbohydrate(out) + H+(out) = carbohydrate(in) + H+(in).
Identifier: GO:0005351
Synonyms: proton:sugar symporter activity; sugar:hydrogen symporter activity
Parent terms: is a carbohydrate:monoatomic cation symporter activity; is a solute:proton symporter activity
Child terms with annotated genes: maltose:proton symporter activity (1)
Aspect: molecular function
Evidence codes: IBA biological aspect of ancestor

Genes annotated directly: enables, IBA (25):
- GAL2 (galactose permease GAL2)
- HXT1 (hexose transporter HXT1)
- HXT10 (hexose transporter HXT10)
- HXT11 (hexose transporter HXT11)
- HXT13 (hexose transporter HXT13)
- HXT14 (Hxt14p)
- HXT15 (hexose transporter HXT15)
- HXT16 (hexose transporter HXT16)
- HXT17 (hexose transporter HXT17)
- HXT2 (hexose transporter HXT2)
- HXT3 (hexose transporter HXT3)
- HXT4 (hexose transporter HXT4)
- HXT5 (hexose transporter HXT5)
- HXT6 (hexose transporter HXT6)
- HXT7 (hexose transporter HXT7)
- HXT8 (hexose transporter HXT8)
- HXT9 (hexose transporter HXT9)
- MAL11 (alpha-glucoside permease)
- MAL31 (maltose permease)
- MPH2 (alpha-glucoside permease)
- MPH3 (alpha-glucoside permease)
- RGT2 (glucose sensor)
- SNF3 (glucose sensor)
- STL1 (glucose-inactivated glycerol proton symporter STL1)
- YDL199C (uncharacterized protein)
